# PMC7659024-Supplemental Table 2.xlsx-Sheet1-GSE101286 Up

Organism: Homo sapiens
Source: Enrichr library Rummagene signatures
Set type: gene sets mined from supplementary tables of open-access papers
Resource: https://rummagene.com/

Labelled up (143):
TTC3, GNB5, PTK7, AGL, SCN2A, WRN, IBTK, PLN, PHIP, SMC4, GREM1, MBD5, TMED3, DNAJC7, UTY, FRK, PDE1A, BRCC3, IQGAP2, BCL2, PAK1IP1, PKD1, KHSRP, MEOX1, HAT1,
MATR3, HSBP1, HOXD9, PUS3, ZC3HAV1, CYP39A1, KCNMA1, HLTF, ADRA2C, TAF1L, ERGIC2, LARP7, PCM1, EIF3E, MTUS1, MMP14, RARS1, ALDH1A3, COL17A1, ETAA1, COPS2, RRM1, PPP1R12B, DCBLD2, NIPBL,
DDX1, SYTL2, EIF5A2, PGF, SNAP25, CEP57, SORBS1, CTSE, SLC43A3, IPO7, POSTN, ARL4A, QPCT, PTGES, GCDH, RORB, ODR4, MAN1A2, CEP350, CTR9, ZNF287, DARS1, SS18, SERPINA5, DIP2C,
SMC3, FBXO11, CSGALNACT1, GCC2, BCAM, INTS12, ZZZ3, PSD, ZBTB10, PDE9A, HABP2, MAP9, NUCB2, VAPA, CCDC71, WNK1, STK32B, USP1, NMNAT2, RYR2, ITGB3BP, AP2B1, FGF7, TRPM6, CDH2,
PDE8A, TAF1, RND3, HSPA4L, ZNF23, RPAP3, SNX13, HBS1L, ENC1, SLC30A5, RLF, THY1, AHCTF1, TSHZ2, MTR, CENPQ, PBX1, FUT8, ZNF670, BTC, TGFBR1, MET, TOPORS, SHBG, RGS17,
TBCC, SERPINF1, ZNF518A, STAP2, KERA, ISOC2, DNAJC3, STK16, SCG5, POLR3F, COMP, HELLS, PRRX1, CCDC91, IL1RAPL1, DNM1L, RAC3, DIO2

Study: PMC7659024, GSE101286
